Enterovirus B111 VP2
Homo sapiens, Enrichr library Virus-Host PPI P-HIPSTer 2020

Set type: human proteins that interact, or are predicted to interact, with a virus or viral protein
Resource: http://phipster.org/

Genes (53):
- TRIM28 (tripartite motif containing 28)
- CSNK2A1 (casein kinase 2 alpha 1)
- VCAM1 (vascular cell adhesion molecule 1)
- SEZ6L2 (seizure related 6 homolog like 2)
- APP (amyloid beta precursor protein)
- VHL (von Hippel-Lindau tumor suppressor)
- CD46 (CD46 molecule)
- CD55 (CD55 molecule (Cromer blood group))
- MSN (moesin)
- F13B (coagulation factor XIII B chain)
- GRB2 (growth factor receptor bound protein 2)
- SRPX (sushi repeat containing protein X-linked)
- CFHR4 (complement factor H related 4)
- B2M (beta-2-microglobulin)
- STAT3 (signal transducer and activator of transcription 3)
- YWHAE (tyrosine 3-monooxygenase/tryptophan 5-monooxygenase activation protein epsilon)
- CR2 (complement C3d receptor 2)
- CD8A (CD8 subunit alpha)
- CSMD2 (CUB and Sushi multiple domains 2)
- SELE (selectin E)
- STAT1 (signal transducer and activator of transcription 1)
- TPO (thyroid peroxidase)
- SEZ6 (seizure related 6 homolog)
- C2 (complement C2)
- FN1 (fibronectin 1)
- NOTCH1 (notch receptor 1)
- CSMD3 (CUB and Sushi multiple domains 3)
- C1R (complement C1r)
- YWHAB (tyrosine 3-monooxygenase/tryptophan 5-monooxygenase activation protein beta)
- ICAM1 (intercellular adhesion molecule 1)
- SEZ6L (seizure related 6 homolog like)
- CSMD1 (CUB and Sushi multiple domains 1)
- SUSD4 (sushi domain containing 4)
- YWHAH (tyrosine 3-monooxygenase/tryptophan 5-monooxygenase activation protein eta)
- YWHAQ (tyrosine 3-monooxygenase/tryptophan 5-monooxygenase activation protein theta)
- PAPPA2 (pappalysin 2)
- SELL (selectin L)
- C1S (complement C1s)
- APOH (apolipoprotein H)
- SRC (SRC proto-oncogene, non-receptor tyrosine kinase)
- FBLN7 (fibulin 7)
- YWHAZ (tyrosine 3-monooxygenase/tryptophan 5-monooxygenase activation protein zeta)
- SELP (selectin P)
- SFN (stratifin)
- SVEP1 (sushi, von Willebrand factor type A, EGF and pentraxin domain containing 1)
- CFHR5 (complement factor H related 5)
- C4BPA (complement component 4 binding protein alpha)
- CFH (complement factor H)
- CFB (complement factor B)
- YWHAG (tyrosine 3-monooxygenase/tryptophan 5-monooxygenase activation protein gamma)
- NPM1 (nucleophosmin 1)
- MASP2 (MBL associated serine protease 2)
- ELAVL1 (ELAV like RNA binding protein 1)
